Transcription factor: ZHX1 (zinc fingers and homeoboxes 1)
Species: Homo sapiens
Database: TransmiR v3, ChIP-seq

Level 1: binding at a predicted promoter (2):
- hsa-mir-548x
- hsa-mir-6800

Level 2: binding at a promoter supported by high-throughput data (5):
hsa-mir-15b, hsa-mir-16-2, hsa-mir-4461, hsa-mir-4485, hsa-mir-4642
